Organism: Canis lupus familiaris
Source: Gene Ontology annotations
Aspect: biological process
Evidence codes: IEA electronic annotation

Genes annotated directly (3):
- HOOK3 (hook microtubule tethering protein 3): involved in, IEA
- PCM1 (pericentriolar material 1): involved in, IEA
- CEP120 (centrosomal protein 120): involved in, IEA

GO term: interkinetic nuclear migration
The movement of the nucleus of the ventricular zone cell between the apical and the basal zone surfaces. Mitosis occurs when the nucleus is near the apical surface, that is, the lumen of the ventricle.
Identifier: GO:0022027
Parent terms: is a nuclear migration; part of cell proliferation in forebrain
